Organism: Homo sapiens
Source: Harmonizome dataset PANTHER Pathways
Set type: pathway
Association: protein-pathway associations from curated pathways
Measurement: association by literature curation

Genes (16):
- ADCY7 (adenylate cyclase 7)
- ADCY2 (adenylate cyclase 2)
- SNAP25 (synaptosome associated protein 25)
- VAMP8 (vesicle associated membrane protein 8)
- VAMP3 (vesicle associated membrane protein 3)
- SLC18A1 (solute carrier family 18 member A1)
- STX3 (syntaxin 3)
- KCNK9 (potassium two pore domain channel subfamily K member 9)
- SNAP23 (synaptosome associated protein 23)
- VAMP1 (vesicle associated membrane protein 1)
- KCNK3 (potassium two pore domain channel subfamily K member 3)
- SLC18A2 (solute carrier family 18 member A2)
- VAMP2 (vesicle associated membrane protein 2)
- SNAP29 (synaptosome associated protein 29)
- HTR4 (5-hydroxytryptamine receptor 4)
- SLC6A4 (solute carrier family 6 member 4)

Gene list: 5HT4 type receptor mediated signaling pathway
Link: http://www.pantherdb.org/pathway/pathDetail.do?clsAccession=P04376
